Gene set: maternal diabetes
Species: Homo sapiens
Database: Harmonizome dataset GWASdb SNP-Phenotype Associations
Link: http://jjwanglab.org/gwasdb/gwasdb2/gwasdb2/go_trait/HP:0009800
Set type: phenotype
Association: gene-phenotype associations by manual GWAS curation
Measurement: genetic association by data aggregation from genome-wide association and other genetic association studies

Genes (15):
- CDKAL1 (CDKAL1 threonylcarbamoyladenosine tRNA methylthiotransferase)
- IGF2BP2 (insulin like growth factor 2 mRNA binding protein 2)
- CACHD1 (cache domain containing 1)
- GPC6 (glypican 6)
- TINAG (tubulointerstitial nephritis antigen)
- HYDIN (HYDIN axonemal central pair apparatus protein)
- COL4A2 (collagen type IV alpha 2 chain)
- TRPM3 (transient receptor potential cation channel subfamily M member 3)
- AHNAK (AHNAK nucleoprotein)
- TGFBR3 (transforming growth factor beta receptor 3)
- ARPP21 (cAMP regulated phosphoprotein 21)
- SF3A2 (splicing factor 3a subunit 2)
- ASTN2 (astrotactin 2)
- CA5A (carbonic anhydrase 5A)
- CTNNA3 (catenin alpha 3)
